Organism: Rattus norvegicus
Source: Gene Ontology annotations
Aspect: biological process
Evidence codes: ISO sequence orthology

Genes annotated directly: acts upstream of or within, ISO (6):
- Arx (aristaless related homeobox)
- Cntn2 (contactin 2)
- Drd1 (dopamine receptor D1)
- Drd2 (dopamine receptor D2)
- Fezf2 (Fez family zinc finger 2)
- Lhx6 (LIM homeobox 6)

GO term: cerebral cortex GABAergic interneuron migration
The migration of GABAergic interneuron precursors from the subpallium to the cerebral cortex.
Identifier: GO:0021853
Parent terms: is a interneuron migration from the subpallium to the cortex; is a interneuron migration; part of cerebral cortex GABAergic interneuron development
